# Glioblastoma, Idh-Wildtype

Organism: Homo sapiens
Source: Harmonizome dataset DisGeNET Gene-Disease Associations
Set type: disease
Association: gene-disease associations curated from genetic association studies
Measurement: genetic association by data aggregation from genome-wide association and other genetic association studies

Genes (64):
ADAMTSL4, ADGRL4, AKT1, ALDH1A3, ANGPT1, ANGPT2, ANXA2, BAG3, CASP8, CDKN2A, CPEB1, CPEB4, CXCR3, DLL4, EGFR, EZH2, FGF2, FGL2, FN1, GPR26, IDH1, IDH2, IFNB1, IGF2BP2, IGFBP2,
IL16, IMMP2L, LHFPL3, LINGO1, MGMT, MMP9, NDRG2, NDST1, PDPN, PFKFB3, PFKFB4, PIK3CA, PIK3CB, PIK3CD, PIK3CG, PLAAT4, PPARA, PROM1, PTEN, PTGS1, PTGS2, RNF112, RPL13A, S100A4, SERPING1,
SOX21, SP1, SPMIP4, SPPL3, SULT1A1, TERT, TNFRSF19, TNFSF10, TP53, TRIP10, TUG1, VEGFA, VEGFC, WIF1

Link: https://www.disgenet.org/browser/0/1/0/C1514422
